# Stam2

Organism: Mus musculus
Source: miEAA, miRTarBase mature

microRNAs (4):
mmu-miR-149-5p, mmu-miR-15a-5p, mmu-miR-425-5p, mmu-miR-9-5p
